KRTAP11-1 (Homo sapiens): relations recorded in curated interaction databases

KRTAP11-1 interacts with AGR3 (IntAct/BioGRID) [PMID 32296183]; ANAPC11 (IntAct/BioGRID) [PMID 32296183]; ANKS1A (BioGRID) [PMID 32296183]; ASB13 (IntAct/BioGRID) [PMID 32296183]; ATG9A (IntAct/BioGRID) [PMID 32296183]; ATXN1L (IntAct/BioGRID) [PMID 32296183]; BEX2 (IntAct/BioGRID) [PMID 32296183]; CDKL2 (IntAct) [PMID 23602568]; CERK (IntAct/BioGRID) [PMID 32296183]; CFP (IntAct/BioGRID) [PMID 32296183]; CHERP (IntAct/BioGRID) [PMID 32296183]; CRYBA1 (IntAct/BioGRID) [PMID 32296183]; CRYBA2 (IntAct/BioGRID) [PMID 32296183]; CSKMT (IntAct/BioGRID) [PMID 32296183]; CYSRT1 (IntAct/BioGRID) [PMID 32296183]; DDX24 (BioGRID) [PMID 35864588]; DHRS1 (IntAct/BioGRID) [PMID 32296183]; DTX2 (IntAct/BioGRID) [PMID 32296183]; DUSP21 (IntAct/BioGRID) [PMID 32296183]; EFEMP2 (IntAct/BioGRID) [PMID 32296183]; ELF3 (IntAct) [PMID 17353931]; ENKD1 (IntAct/BioGRID) [PMID 32296183]; ETFDH (IntAct/BioGRID) [PMID 32296183]; FAM222B (IntAct/BioGRID) [PMID 32296183]; FANCL (IntAct/BioGRID) [PMID 32296183].
KRTAP11-1 interacts with FASLG (IntAct/BioGRID) [PMID 32296183]; FBLN1 (IntAct/BioGRID) [PMID 32296183]; FHIP1A (IntAct) [PMID 34882091]; FNDC3B (IntAct/BioGRID) [PMID 32296183]; FOXH1 (IntAct/BioGRID) [PMID 32296183]; FRS3 (IntAct/BioGRID) [PMID 32296183]; GATA2 (IntAct/BioGRID) [PMID 32296183]; GNE (IntAct/BioGRID) [PMID 32296183]; GPS2 (IntAct/BioGRID) [PMID 32296183]; GPSM3 (IntAct/BioGRID) [PMID 32296183]; GRN (IntAct/BioGRID) [PMID 32296183]; HEY2 (IntAct/BioGRID) [PMID 32296183]; HOXA1 (IntAct/BioGRID) [PMID 32296183]; HOXC8 (IntAct/BioGRID) [PMID 32296183]; HR (IntAct/BioGRID) [PMID 32296183]; HTT (IntAct) [PMID 32814053]; KLHL38 (IntAct/BioGRID) [PMID 32296183]; KRT83 (IntAct/BioGRID) [PMID 32296183]; KRTAP10-5 (IntAct/BioGRID) [PMID 32296183]; KRTAP10-8 (IntAct/BioGRID) [PMID 32296183]; KRTAP12-1 (IntAct/BioGRID) [PMID 32296183]; KRTAP12-3 (IntAct/BioGRID) [PMID 32296183]; KRTAP12-4 (IntAct/BioGRID) [PMID 32296183]; KRTAP13-2 (IntAct/BioGRID) [PMID 32296183]; KRTAP15-1 (IntAct/BioGRID) [PMID 32296183].
KRTAP11-1 interacts with KRTAP26-1 (IntAct/BioGRID) [PMID 32296183]; KRTAP4-11 (IntAct/BioGRID) [PMID 32296183]; KRTAP4-2 (IntAct/BioGRID) [PMID 32296183]; KRTAP5-11 (IntAct/BioGRID) [PMID 32296183]; KRTAP5-3 (IntAct/BioGRID) [PMID 32296183]; KRTAP5-4 (IntAct/BioGRID) [PMID 32296183]; KRTAP5-6 (IntAct/BioGRID) [PMID 32296183]; KRTAP5-9 (IntAct/BioGRID) [PMID 32296183]; KRTAP6-1 (IntAct/BioGRID) [PMID 32296183]; KRTAP6-2 (IntAct/BioGRID) [PMID 32296183]; KRTAP6-3 (BioGRID) [PMID 32296183]; KRTAP9-2 (IntAct/BioGRID) [PMID 32296183]; KRTAP9-3 (IntAct/BioGRID) [PMID 32296183]; KRTAP9-8 (IntAct/BioGRID) [PMID 32296183]; LCE1A (IntAct/BioGRID) [PMID 32296183]; LCE1B (IntAct/BioGRID) [PMID 32296183]; LCE1F (IntAct/BioGRID) [PMID 32296183]; LCE2A (IntAct/BioGRID) [PMID 32296183]; LCE3A (IntAct/BioGRID) [PMID 32296183]; LCE3C (IntAct/BioGRID) [PMID 32296183]; LGALS4 (IntAct/BioGRID) [PMID 32296183]; LIMS3 (BioGRID) [PMID 32296183]; LIMS4 (IntAct/BioGRID) [PMID 32296183]; LMO4 (IntAct/BioGRID) [PMID 32296183]; MCM2 (BioGRID) [PMID 25963833].
KRTAP11-1 interacts with MEIS2 (IntAct/BioGRID) [PMID 32296183]; NBL1 (IntAct/BioGRID) [PMID 32296183]; NUFIP2 (IntAct/BioGRID) [PMID 32296183]; OIT3 (IntAct/BioGRID) [PMID 32296183]; OLIG3 (IntAct/BioGRID) [PMID 32296183]; OR7A17 (IntAct/BioGRID) [PMID 32296183]; OTX1 (IntAct/BioGRID) [PMID 32296183]; PCSK5 (IntAct/BioGRID) [PMID 32296183]; PLA2G10 (IntAct/BioGRID) [PMID 32296183]; PLSCR3 (IntAct/BioGRID) [PMID 32296183]; RBPMS (IntAct/BioGRID) [PMID 32296183]; RBPMS2 (IntAct/BioGRID) [PMID 32296183]; RNF38 (IntAct/BioGRID) [PMID 32296183]; SLC13A5 (IntAct/BioGRID) [PMID 32296183]; SNRPC (IntAct/BioGRID) [PMID 32296183]; SPAG8 (IntAct/BioGRID) [PMID 32296183]; SPRY1 (IntAct/BioGRID) [PMID 32296183]; STK16 (IntAct/BioGRID) [PMID 32296183]; TBX6 (IntAct/BioGRID) [PMID 32296183]; TEKT4 (IntAct/BioGRID) [PMID 32296183]; TENT5D (IntAct/BioGRID) [PMID 32296183]; TFAP2D (IntAct/BioGRID) [PMID 32296183]; TLE5 (IntAct/BioGRID) [PMID 32296183]; TLX3 (IntAct/BioGRID) [PMID 32296183]; TNS2 (IntAct/BioGRID) [PMID 32296183].
KRTAP11-1 interacts with TRIM54 (IntAct/BioGRID) [PMID 31391242]; VASN (IntAct/BioGRID) [PMID 32296183]; VENTX (IntAct/BioGRID) [PMID 32296183]; VGLL3 (IntAct/BioGRID) [PMID 32296183]; VWC2L (IntAct/BioGRID) [PMID 32296183]; WWOX (IntAct/BioGRID) [PMID 32296183]; YIPF3 (IntAct/BioGRID) [PMID 32296183]; ZDHHC17 (IntAct/BioGRID) [PMID 24705354]; ZIC1 (IntAct/BioGRID) [PMID 32296183].